Set: MEX67
Organism: Saccharomyces cerevisiae
Source: YeastEnrichr library PPI Hubs BioGRID 2018
Set type: interaction partners of the named gene

Genes (79):
ALB1, ARX1, BUD20, CBC2, DBP2, DBP5, DHH1, ENP1, GBP2, GLE1, GLE2, HPR1, HRB1, HSF1, ISW1, KAP95, LSG1, MEX67, MIP6, MLP1, MLP2, MRT4, MTR2, NAB2, NIC96,
NMD3, NOC4, NPL3, NSP1, NUP1, NUP100, NUP116, NUP120, NUP133, NUP145, NUP157, NUP159, NUP170, NUP188, NUP192, NUP214, NUP42, NUP57, NUP60, NUP82, NUP84, NUP85, PAB1, PMA1, POM34,
PRO3, RIO2, ROM2, RPL16A, RPL24A, RPL25, RPL35A, RPO21, RPS3, RPT6, RRP6, SAC3, SDA1, SEH1, SKM1, SRO9, SRP1, SSB2, STO1, SUS1, SWD2, TLC1, UBI4, VAM6, YCK1,
YHS7, YRA1, YRA2, YVH1
